GO term: mitochondrial respiratory chain complex II assembly
Species: Aspergillus nidulans FGSC A4
Database: Gene Ontology annotations
Description: The aggregation, arrangement and bonding together of a set of components to form respiratory chain complex II, in the mitochondrial inner membrane.
Identifier: GO:0034553
Parent terms: is a mitochondrial respiratory chain complex assembly; is a respiratory chain complex II assembly
Aspect: biological process
Evidence codes: IBA biological aspect of ancestor; IEA electronic annotation

Genes annotated directly (4):
- AN2103: involved in, IBA; IEA
- ANIA_01149 (succinate dehydrogenase assembly factor 4): involved in, IBA
- ANIA_04164 (succinate dehydrogenase assembly factor SDH5): involved in, IBA
- ANIA_10717 (succinate dehydrogenase assembly factor 1): involved in, IBA; IEA
